Organism: Homo sapiens
Source: ChEA3 tissue library, colon
Content: genes co-expressed with the factor in samples of this tissue

Co-expressed genes (300):
TCAF2, ZNF667, PCDHA4, SLC1A6, MYO15A, ZNF826P, FGF13, ZNF382, MCF2L2, OPA3, SEC14L6, ZNF470, ZNF626, TTC7B, ZNF493, CACNG8, CLN5, ZSCAN30, ZNF891, MAGI2, ZNF445, CFAP251, SSTR2, ZNF675, SNTG1,
GALR1, CCDC144A, CACNA1A, KLRD1, ZNF562, AP4S1, ZNF527, FBXO15, KIR3DX1, TOGARAM2, PGBD4, AC008132.13, CCL16, CYB5R5, CNR2, RHD, MTO1, ZKSCAN3, ZYG11A, ZNF26, CCDC122, ZNF716, KIN, CACNB4, NFX1,
EYS, LCLAT1, TMEM213, HTN1, GLB1L3, ZFP42, CFAP69, PKD1L2, OR7D2, ADCY2, FAM228B, CYP4F8, RP5-1000K24.2, NTRK3, NEK5, ADAM32, SEPTIN14, SRD5A1, KIF6, ZNF549, ZNF233, SPTLC3, YWHAQP5, LDHAL6CP, CNDP1,
NANOG, SLC7A14, MGAT4C, CCDC38, WHAMMP2, GYG2P1, ZNF419, HNRNPA1P54, PLEKHA5, KYNU, INTU, SPATA6L, ASPA, RP11-307A17.2, AP006285.1, AP006285.2, ERVW-1, ZNF225, ZC3H11D, AP002962.1, KRTAP9-6, ZFP14, TMEM78, CHRNB4, ARHGAP28,
USP8, MORN3, KLF8, CFAP221, TRMT9B, CFAP74, KCNB1, ZNF37BP, SLC19A4P, AC073333.1, SCRG1, OLA1P3, ZNF480, KCNA7, RILPL1, SAG, ADGRD2, PCDHB16, RP11-455G16.1, ZNF101, RP11-624J6.2, NEGR1, SLITRK5, CLLU1, LINC02898,
SCD5, CD300LD, SRGAP1, SZT2, EFCAB6, CYP27C1, KCNH5, SLC4A8, MYLK3, RP11-484L7.2, RGSL1, RBM22P2, CASP14, L2HGDH, PUS7L, TCTN1, CDKL5, SLC36A2, ZNF774, ZNF660, C2orf81, PLEKHD1, DENND2C, ZNF713, ZNF571,
P2RX5-TAX1BP3, ZNF542P, RP11-58E21.1, EPPIN, CTCFL, ACBD7, RP11-169L17.3, RP11-111M22.2, HTN3, CYP46A1, ATP6V0A2, AKR1B15, C1orf167, C2CD3, BTBD7P1, DELEC1, FAM227A, PARP15, NXNL2, AC105339.1, RAD51D, SHISA9, PDE11A, ASB18, KCNMB3,
ZNF813, ZNF483, WTIP, SLC36A3, SLC35E3, UNC13C, CYP1A2, TBC1D7, GRM6, AVL9, PGBD2, BSND, PLA2G2C, TP63, SLFN12L, TRAPPC3L, CFAP107, CCDC169, BEND2, SNTN, ADAMTS16, C2orf92, AP003068.18, SV2B, OR11A1,
PLEKHA1, AC016712.1, GPR137C, FRK, ZFP82, TMC2, AMD1P4, GTF2IP7, CCDC30, GNRHR2, TMPRSS11B, NPFFR1, DRAXIN, GUSBP5, ZNF99, ZNF793, TSPAN10, ZNF780A, CDK4P1, ORC6, FAM186A, TPTE2P2, PINLYP, PPP5D1P, CFLAR,
IQCF3, GRM1, TIGD1, TEX35, ZNF506, CRPPA, TMEM192, TPH2, SLC16A10, RPS6KA5, OPRM1, ZNF333, ORAI2, ZNF850, SYNE1, RP1L1, NOS2P3, ZNF765, ARHGAP22, CPAMD8, ANKRD20A8P, ZNF568, PDE4DIP, STRC, RP5-859M6.1,
IDO2, VWA5B1, STMP1, CSMD2, EML6, PSPN, CTD-2554C21.2, CSMD3, ZNF383, ZBTB8B, WHAMMP3, FAM241A, ANKRD20A3P, RP11-44F14.1, ANKRD7, POU5F2, ST8SIA5, SLC47A1, SULT1C5P, RP11-77H9.1, SLC24A2, ST3GAL2, HTRA4, FRRS1L, RP11-386I23.1,
TTC34, TNFRSF9, RPS4XP5, GRIK2, DMC1, ZDHHC15, CCDC125, MLANA, MTRFR, CSPG4P12, TRPM8, AGBL1, UNC45B, DYNAP, C8orf34, UNC80, ZNF268, ZNF471, AC008072.1, SLC25A45, TMEM116, RSKR, CYSLTR1, WDPCP, CCDC144BP

Transcription factor: ZNF486 (zinc finger protein 486)
